# DPRX (divergent-paired related homeobox)

Organism: Homo sapiens
Source: ChEA3 tissue library, ovary
Content: genes co-expressed with the factor in samples of this tissue

Co-expressed genes (300):
WDR93, KCNH7, RP11-737O24.3, RP11-546B8.3, SIGLECL1, OPRPN, OR3B1P, SPACA5, SRRM4, NBPF22P, PKD1L3, ROPN1B, AC005040.3, CTC-490E21.13, TEX26, RGSL1, CDH9, CFAP65, PRAMEF1, RP11-383G6.4, CCKAR, SMIM2, FAAP24, DHRS7C, API5P1,
GALP, OR7E35P, IGHV1OR16-2, HMGB1P17, ZNF578, OR4A7P, MDGA2, MBL3P, RP11-504E21.1, RP11-758H6.1, SSR1P2, RPSAP68, IGHV3-75, THAP12P4, OR4A43P, RP6-127F18.2, H3P38, MLECP1, RP11-485B17.10, OR7E26P, RP11-391J13.1, RP11-323K10.1, OR4D5, RP11-400G3.3, CTD-2593A12.3,
ADAM20P3, RP11-560B16.5, ACTG1P23, MTCO1P28, EI24P3, MAPRE1P1, OR56A7P, RP11-487I5.4, BRD9P1, HNRNPKP1, RP11-210K20.6, MTHFD2P7, AL590763.5, SAP18P3, NECAP1P2, ASS1P5, RP11-25J3.2, CTD-2315A10.2, AP001425.14, CTD-2299E8.1, RP11-216N21.1, OR3A3, TCEAL5, RP11-420O16.2, HMGB3P11,
MTATP6P4, MAGEE2, RP11-430G17.1, RP11-187E13.3, DDX11L8, ARHGAP23P1, RP11-777B9.1, HNRNPLP1, AC005307.3, PPP1R17, RP11-1167A19.6, AC241377.1, MIPEPP1, RPS4XP14, POTED, IGKV1D-42, SEPTIN12, RP11-440D17.2, CNPY1, GOLGA6L22, RP4-701O16.5, KANK3, HTR5BP, HNRNPA1P28, MAGEB10,
RP11-465I4.3, IQUB, RP11-794C22.2, RP11-608O8.2, RP11-629F19.1, PEBP4, RP11-345E19.2, UPP2, UGT3A1, RP3-486D24.1, NOX5, OR7A3P, RP11-314N2.2, PLA2G1B, RP11-318K12.1, TCERG1L, RCBTB2P1, CHRM1, RP11-1003J3.1, HMGB3P22, FOXN1, XRCC6P2, RUNDC3A, AC007237.2, KRT18P55,
SLC10A2, ACTG1P4, TRAV10, RP11-497J7.4, RP1-13D10.2, INCA1, RP11-24B13.2, KCNS2, SLC44A3, NIPSNAP3B, RP11-381O7.3, CHRM5, PROX1, RPL12P6, PRAMEF18, PGBD4P2, DMC1, SUCLA2P2, RP11-306I1.1, RP3-391O22.3, CLEC1B, SNX18P7, PLAC8L1, CSAG2, NHLH1,
SIGLEC9, RP1-274L7.4, KRT16P1, GSDMA, RP11-624D20.1, TTLL2, MISFA, FAM149B1P1, GABRA1, OR7E59P, GAPDHP24, MTCO3P16, RP11-277J24.1, AC026150.6, HCRTR2, AKIP1, LY9, RP11-2I17.1, ACTL11P, RP11-65N13.6, RLN3, RP11-257K9.8, RP11-346I3.2, RP11-123C21.2, TRPM3,
LLNLF-187D8.1, MOXD2P, ST13P11, RP3-406C18.2, ARGFX, GRM3, ARHGAP28, SRRM5, RPA4, BRCC3P1, KRT18P54, RELCH, PRR20A, PRR20B, PRR20D, PRR20E, TAS2R13, EML6, CSAG3, MUC22, CERS3, DDO, FAM231B, RP11-631M21.7, CWF19L1,
CRB1, GSG1, HNRNPA1P40, VN1R21P, IFT80, CACNA1I, CASP16P, RP11-147B8.4, MYL6P4, RPL3L, GPR42, RPL36AP48, KLRK1, RPS20P4, DBIL5P2, RPL3P8, KCTD16, FABP7, MKRN3, TAC1, GXYLT1P3, RP11-350G24.2, POLR2J2, AC004980.10, GXYLT1P4,
INSC, UGT1A11P, CICP9, ANKRD62, SLC17A1, CATSPERB, ARHGAP15, LZTFL1, TCP10L3, RP11-212D19.5, CCDC148, RP11-224O19.4, ZNF705G, OR11H3P, INSL4, RP11-775J23.2, SPATA4, CH17-64J14.4, RP11-15G8.1, DZIP1, ZNF286B, SERPINA12, AC074141.3, SCRG1, CCDC77,
CPA1, RP11-106J23.1, GDNF, RGS14, BRSK1, AC079753.5, KRT18P14, RP11-452D2.2, KCNH1, LRRC14B, ERC2, GCSAM, BCORP1, TTLL13, POTEA, RP11-192M23.1, OR2W5, CFL1P1, RP11-122L4.2, ANKRD36BP2, ST6GALNAC3, CASP14, PRR20C, CEACAM7, ERHP1,
AC073065.3, FNBP1P1, TXLNG, GAPDHP58, TPH1, TTLL5, ZNF90, PRDM14, AC004158.1, GNG7, RPL7P28, CDRT15P5, DNAJA1P1, LRRC36, SUMO2P1, PRSS1, RBMX2P5, CENPU, KCNB2, RP11-1348G14.1, POM121L4P, BNIP3P41, RP11-32B5.1, RP11-334L9.1, RP11-153I24.5
